# Dystrophin-sarcoglycan-syntrophin complex, skeletal muscle (mouse)

Organism: Mus musculus
Source: Enrichr library CORUM
Set type: subunits of a protein complex or assembly
Resource: http://mips.helmholtz-muenchen.de/genre/proj/corum/

Genes (10):
Sntb1, Dmd, Sgcg, Sgcb, Sntg1, LOC100047790, Sgcd, Sntg2, Sgca, Snta1
